GO term: regulation of protein localization to mitotic spindle pole body
Species: Nakaseomyces glabratus CBS 138
Database: Gene Ontology annotations
Description: Any process that modulates the frequency, rate or extent of protein localization to mitotic spindle pole body.
Identifier: GO:1902542
Synonyms: regulation of protein localisation to mitotic spindle pole body
Parent terms: is a regulation of protein localization to spindle pole body
Regulates: regulates protein localization to mitotic spindle pole body
Aspect: biological process
Evidence codes: IEA electronic annotation

Genes annotated directly (1):
- CAGL0H01639g: acts upstream of or within, IEA
